Organism: Bos taurus
Source: Gene Ontology annotations
Aspect: cellular component
Evidence codes: IEA electronic annotation

Genes annotated directly (1):
- PLN: part of, IEA

GO term: phospholamban complex
A protein complex found as a homopentamer of the phospholamban (PLN) protein in the sarcoplasmic reticulum (SR) membrane of cardiomyocytes. Cardiac PLN is a main determinant of muscle contraction and relaxation, by regulating intracellular calcium levels.
Identifier: GO:1990629
Synonyms: cardiac phospholamban complex
Parent terms: is a membrane protein complex; is a endoplasmic reticulum protein-containing complex; part of sarcoplasmic reticulum membrane
